Lhx5 (LIM homeobox protein 5)
Mus musculus, TFLink, small- and large-scale evidence

Targets (1):
- Mt-Cyb
